Gene list: folliculitis
Species: Homo sapiens
Database: Harmonizome dataset DISEASES Text-mining Gene-Disease Association Evidence Scores
Set type: disease
Association: gene-disease associations from automated text-mining of biomedical literature
Measurement: association by text-mining

Genes (47):
- EGFR (epidermal growth factor receptor)
- CD4 (CD4 molecule)
- CDCA2 (cell division cycle associated 2)
- SERPINB13 (serpin family B member 13)
- DEFB4A (defensin beta 4A)
- SEZ6L2 (seizure related 6 homolog like 2)
- AGR3 (anterior gradient 3, protein disulphide isomerase family member)
- CCNE1 (cyclin E1)
- CD79A (CD79a molecule)
- LPP (LIM domain containing preferred translocation partner in lipoma)
- GNLY (granulysin)
- PTGDR2 (prostaglandin D2 receptor 2)
- CCL11 (C-C motif chemokine ligand 11)
- IL5 (interleukin 5)
- PTGDS (prostaglandin D2 synthase)
- IKBKG (inhibitor of nuclear factor kappa B kinase regulatory subunit gamma)
- IL10RA (interleukin 10 receptor subunit alpha)
- CD72 (CD72 molecule)
- CCL26 (C-C motif chemokine ligand 26)
- TNFRSF1B (TNF receptor superfamily member 1B)
- CFL1 (cofilin 1)
- CD163 (CD163 molecule)
- CCL27 (C-C motif chemokine ligand 27)
- BMP2K (BMP2 inducible kinase)
- MASP2 (MBL associated serine protease 2)
- GRHL1 (grainyhead like transcription factor 1)
- TARS1 (threonyl-tRNA synthetase 1)
- KRT15 (keratin 15)
- CCR3 (C-C motif chemokine receptor 3)
- DYNLT1 (dynein light chain Tctex-type 1)
- NR4A1 (nuclear receptor subfamily 4 group A member 1)
- CLEC2A (C-type lectin domain family 2 member A)
- HSPA9 (heat shock protein family A (Hsp70) member 9)
- NONO (non-POU domain containing octamer binding)
- TNF (tumor necrosis factor)
- HLA-B (major histocompatibility complex, class I, B)
- IL4 (interleukin 4)
- CD68 (CD68 molecule)
- NCAM1 (neural cell adhesion molecule 1)
- RARB (retinoic acid receptor beta)
- FIP1L1 (factor interacting with PAPOLA and CPSF1)
- ESAM (endothelial cell adhesion molecule)
- IFNA1 (interferon alpha 1)
- CCL22 (C-C motif chemokine ligand 22)
- CTSL (cathepsin L)
- FER (FER tyrosine kinase)
- ICAM1 (intercellular adhesion molecule 1)
